Disease: combined oxidative phosphorylation deficiency 20
Species: Danio rerio
Database: Alliance of Genome Resources disease annotations
Description: A combined oxidative phosphorylation deficiency that has material basis in homozygous or compound heterozygous mutation in the VARS2 gene on chromosome 6p21.33.
Identifier: DOID:0111478
Synonyms: COMBINED OXIDATIVE PHOSPHORYLATION DEFECT TYPE 20; COXPD20; VARS2-RELATED CONDITION; VARS2-RELATED DISORDERS
Parent terms: is a autosomal recessive disease; is a combined oxidative phosphorylation deficiency
Evidence codes: IEA electronic annotation

Associated genes (1):
- vars2 (valyl-tRNA synthetase 2, mitochondrial): implicated via orthology, IEA based on VARS2 (Hsa), VAS1 (Sce)
